Organism: Mus musculus
Source: Alliance of Genome Resources disease annotations
Evidence codes: IEA electronic annotation; TAS traceable author statement

Associated genes (2):
- Gdap1 (ganglioside-induced differentiation-associated-protein 1): implicated, TAS (Gdap1<tm1.2Geno>) PMID:25860513 | implicated via orthology, IEA based on GDAP1 (Hsa)
- Jph1 (junctophilin 1): implicated via orthology, IEA based on JPH1 (Hsa)

Disease: Charcot-Marie-Tooth disease axonal type 2K
A Charcot-Marie-Tooth disease type 2 that has material basis in homozygous or compound heterozygous mutation in the GDAP1 gene on chromosome 8q.
Identifier: DOID:0110167
Synonyms: ARCMT2K; autosomal recessive axonal Charcot-Marie-Tooth disease disease type 2K; autosomal recessive axonal CMT4C4; autosomal recessive Charcot-Marie-Tooth disease with hoarseness; Charcot-Marie-Tooth disease, autosomal dominant, type 2K; Charcot-Marie-Tooth disease, axonal, autosomal recessive, Type 2K
Parent terms: is a Charcot-Marie-Tooth disease type 2; is a autosomal dominant disease; is a autosomal recessive disease
